# Cytosolic methionine-cat transfer rnas (TRNA-C-MET-CAT)

Organism: Drosophila melanogaster
Source: FlyBase gene groups

Members (12):
tRNA:Met-CAT-1-2, tRNA:iMet-CAT-1-3, tRNA:Met-CAT-1-1, tRNA:iMet-CAT-1-5, tRNA:iMet-CAT-1-1, tRNA:iMet-CAT-1-2, tRNA:Met-CAT-2-1, tRNA:iMet-CAT-1-4, tRNA:Met-CAT-1-3, tRNA:Met-CAT-1-5, tRNA:Met-CAT-1-4, tRNA:iMet-CAT-2-1

Identifier: FBgg0000440
Parent terms: subgroup of Cytosolic methionine transfer rnas (TRNA-C-MET)
